# sensory perception of sour taste

Organism: Macaca mulatta
Source: Gene Ontology annotations
Aspect: biological process
Evidence codes: IEA electronic annotation

The series of events required to receive a sour taste stimulus, convert it to a molecular signal, and recognize and characterize the signal. This is a neurological process.

Genes annotated directly: involved in, IEA (5):
ASIC1, ASIC2, ASIC3, PKD1L3, PKD2L1

Identifier: GO:0050915
Synonyms: sour taste perception
Parent terms: is a sensory perception of taste
Child terms with annotated genes: detection of chemical stimulus involved in sensory perception of sour taste (1)
